# protein folding chaperone

Organism: Escherichia coli K-12
Source: Gene Ontology annotations
Aspect: molecular function
Evidence codes: EXP inferred from experiment; IBA biological aspect of ancestor; IDA direct assay; IEA electronic annotation

Binding to a protein or a protein-containing complex to assist the protein folding process.

Genes annotated directly (11):
- bipA (50S ribosomal subunit assembly factor BipA): enables, IDA PMID:30305394
- dnaK (chaperone protein DnaK): enables, IDA PMID:10380927; IBA
- fimC (type 1 fimbriae periplasmic chaperone): enables, IDA PMID:10446051; IDA PMID:10859353; IBA
- fkpA (peptidyl-prolyl cis-trans isomerase/OMP chaperone FkpA): enables, EXP PMID:14672666
- groS (cochaperonin GroES): enables, IEA
- hdeA (periplasmic acid stress chaperone HdeA): enables, EXP PMID:10623550; IDA PMID:10623550; EXP PMID:30573682
- Hsp33: enables, IDA PMID:14685279; IDA PMID:22385960; IBA
- htpG (chaperone protein HtpG): enables, IDA PMID:21525416
- nrdA (ribonucleoside-diphosphate reductase 1 subunit alpha): enables, EXP PMID:8052308
- spy (ATP-independent periplasmic chaperone): enables, IDA PMID:26619265
- tig (trigger factor): enables, IDA PMID:24812405; IDA PMID:8633085; IBA

Genes annotated directly: enables, IBA (13):
elfD, hscA, hscC, sfmC, yadV, ybgP, ycbF, yegD, yehC, yfcS, yhcA, yqiH, yraI

Complexes and other annotated entities (1):
- GroEL-GroES complex: enables, IDA PMID:14517228

Further genes annotated to more specific terms (2):
- clpX (ATP-dependent Clp protease ATP-binding subunit ClpX)
- groL (chaperonin GroEL)

Identifier: GO:0044183
Synonyms: protein binding involved in protein folding
Parent terms: is a molecular_function
Child terms with annotated genes: ATP-dependent protein folding chaperone (4)
